# RARG (retinoic acid receptor gamma)

Organism: Homo sapiens
Source: ChEA3 tissue library, pancreas
Content: genes co-expressed with the factor in samples of this tissue

Co-expressed genes (300):
GIPC1, SAMD10, ADAM15, XRCC3, NUP62, HDAC7, UNC13D, SSH3, INF2, TRIM47, PML, GRK2, DTX2, TRIP10, SLC2A4RG, ALDH3B1, CAPN1, ARAP3, TEDC1, RNF31, RPS6KA4, RHBDF2, IQANK1, CLCF1, PRICKLE3,
ZNF341, TONSL, SEPTIN9, RRAS, EHBP1L1, PKP3, CTDSP1, EML3, MEAK7, PTK6, PARP3, DENND3, ATF6B, SLC75A1, PAQR4, PLCB3, CAPG, C1orf159, DHX58, UNC93B1, SIRT7, MTA1, ARHGAP27, FAM111A, DVL1,
RNF207, STYK1, AP2A1, SIPA1, SLC4A11, MYO19, NDOR1, IQGAP3, SIM2, PRKD2, PRR12, EHD2, BTBD2, MROH6, LIME1, TMC6, SCRIB, MED25, LPCAT4, TRMT61A, CACNB3, NAPRT, GSDMD, CCDC9B, PLEKHA7,
ANAPC2, EPN1, TTC7A, PRSS22, OSBPL3, UCKL1, OGFR, LRRC14, IKBKE, PLPP2, RNPEPL1, DOK7, MIER2, BAIAP2, AKT1, EPN3, SOX13, MAP3K11, TTC31, INTS11, FAAP100, HSF1, LIMK1, BRAT1, ARRDC1,
TBC1D10B, EPS8L2, MST1R, DHX34, DGKQ, ACSF2, PCED1A, RP4-583P15.15, EHMT2, SBNO2, ZMIZ2, PACS2, FBF1, ARFRP1, CORO1B, DNASE1L1, SLC16A5, AGAP3, C15orf62, MED15, PDLIM7, DPP9, HGS, MIGA2, CAPN10,
POLD1, TRAF2, DCAF15, LRRC45, MVD, SHARPIN, FHOD1, TMEM44, SH2D3A, SLC52A3, MYO1C, TEAD3, KCNN4, TJP3, HRH1, PROM2, MUC1, SLC29A2, ARHGEF16, ALDH16A1, GRTP1, RECQL5, TAFAZZIN, STK11, STK25,
MT-CO1, WDR90, TRAF4, NFATC2IP, FZR1, PLEKHN1, IQSEC2, AHNAK2, CCHCR1, ZNF707, STING1, IMPDH1, MLKL, HELZ2, ZGPAT, GNA15, SMPD4, SACK1H, KMT2B, EPHA2, CPSF1, JAG2, IVD, TRIOBP, LGALS3BP,
SLC8B1, ADGRE5, MT-ND4, CARD10, TNK2, RTEL1-TNFRSF6B, UNKL, DUS1L, HDAC10, PPP5C, NOD1, TRIM11, TBL3, ALS2CL, XYLT2, ADAM8, ITGA3, CAPN15, CNOT3, DOCK5, ABHD16B, NELFB, CLIC3, RBCK1, RUSC1,
LRFN4, STXBP2, DTX2P1, SLC44A2, CDC37, MPRIP, NIBAN2, TBCD, LY6E, JRK, EFHD2, HSH2D, USP21, IRF3, CHMP1A, GYS1, ZNF335, ELMO3, TMEM198B, TELO2, RCCD1, TRMT2A, SIX5, KAT2A, SF3A2,
TSC22D4, TEKTIP1, SYMPK, SH3RF2, OSBPL5, NRBP2, ATXN2L, RHBDF1, MIIP, CPTP, PLEKHG5, JUP, BOK, NFKB2, PABPC1L, SHKBP1, INPPL1, MORC2, POLM, PIAS3, CEP170B, DNM2, NDE1, ANKMY1, PCYT2,
ATAD3B, DGKA, RHOT2, DDX11, TMPRSS4, SCNN1A, TRABD, AC009237.8, TUT1, TEPSIN, PROSER3, REXO1, GTPBP3, MICALL2, TSNARE1, PLEK2, FBXL19, GALE, TSPO, TCIRG1, PLD2, CLK2, CENPT, MICALL1, RARA,
ESRP2, CEP131, KLHL17, TRIM65, LCAT, SLC16A3, MYO18A, CNOT12, DAZAP1, NLRX1, SLC45A3, MMEL1, RFNG, SPATA20, PPP1R16A, C6orf132, UBA7, LZTS2, BRF1, DGKZ, PIGQ, SH3GLB2, PIDD1, PNPLA2, RAB40C
